Phenotype: decreased chromatin silencing at silent mating-type cassette
Species: Schizosaccharomyces pombe
Database: PomBase single-locus phenotype annotations
Description: A cellular process phenotype observed in the vegetative growth phase of the life cycle in which chromatin silencing at the silent mating-type cassettes is decreased.
Identifier: FYPO:0002827
Synonyms: decreased chromatin silencing at mating-type region heterochromatin; decreased chromatin silencing at silent mating-type cassette during vegetative growth; reduced chromatin silencing at silent mating-type cassette
Parent terms: is a abnormal chromatin silencing at silent mating-type cassette; is a decreased chromatin silencing

Genes whose perturbation gives this phenotype (98):
- abo1 (ATPase histone chaperone Abo1): abo1delta (deletion, cell growth assay) PMID:26582768
- ago1 (argonaute): ago1delta (deletion, reporter gene assay) PMID:15218150; ago1delta (deletion, reporter gene assay) PMID:17310250; ago1delta (deletion, transcript expression level) PMID:15475954; 1 more
- alp14 (microtubule polymerase alp14): alp14delta (deletion, transcript expression level) PMID:21215368
- amo1 (nuclear rim protein Amo1): amo1delta (deletion, reporter gene assay) PMID:31883795; amo1delta (deletion, transcript expression level) PMID:31883795; amo1delta (deletion, reporter gene assay) PMID:41501458; 1 more
- ani1 (FKBP-type peptidyl-prolyl cis-trans isomerase): ani1delta (deletion, cell growth assay) PMID:31278118
- apl5 (AP-3 adaptor complex subunit Apl5): apl5delta (deletion, reporter gene assay) PMID:31883795
- arb1 (argonaute inhibitor protein 1): arb1delta (deletion, reporter gene assay) PMID:17310250
- asf1 (histone H3-H4 chaperone Asf1): asf1-1 (amino_acid_mutation, Not assayed or wild type, reporter gene assay) PMID:39878217
- atf1 (Atf-CREB family transcription factor Atf1): atf1-10D/E (amino_acid_mutation, Not assayed or wild type, reporter gene assay) PMID:38289024; atf1delta (deletion, reporter gene assay) PMID:15292231
- bqt4 (integral nuclear inner membrane protein Bqt4): bqt4delta (deletion, reporter gene assay) PMID:31883795
- caf1 (CCR4-NOT core DEDD family RNase subunit Caf1): caf1-D53A (amino_acid_mutation, Overexpression, quantitative PCR) PMID:37279920; caf1-D53A (amino_acid_mutation, Overexpression, cell growth assay) PMID:37279920
- ccr4 (CCR4-Not complex subunit Ccr4): ccr4delta (deletion, reporter gene assay) PMID:31883795; ccr4delta (deletion, reporter gene assay) PMID:37279920; ccr4delta (deletion, quantitative PCR) PMID:37279920; 1 more
- cdt2 (WD repeat protein Cdt2): cdt2delta (deletion, reporter gene assay) PMID:21215368
- chp1 (heterochromatin (HP1) family chromodomain protein Chp1): chp1delta (deletion, reporter gene assay) PMID:15475954; chp1delta (deletion, reporter gene assay) PMID:15743828
- chp2 (heterochromatin (HP1) family chromodomain protein Chp2): chp2+ (wild_type, Overexpression, reporter gene assay) PMID:18809570; chp2-W199A (amino_acid_mutation, Not assayed or wild type, reporter gene assay) PMID:30110338; chp2-H5A+CSD3A (amino_acid_mutation, Not assayed or wild type, reporter gene assay) PMID:37400983; 5 more
- cid14 (TRAMP complex poly(A) polymerase subunit Cid14): cid14delta (deletion, transcript expression level) PMID:22683269
- clr1 (SHREC complex intermodule linker subunit Clr1): clr1-3 (unknown, Not assayed or wild type, reporter gene assay) PMID:1644273; clr1-1 (unknown, Not assayed or wild type, reporter gene assay) PMID:1644273; clr1-1 (unknown, Not assayed or wild type, cell growth assay) PMID:8138176; 9 more
- clr2 (SHREC complex subunit Clr2): clr2-E22 (unknown, Not assayed or wild type, cell growth assay) PMID:8138176; clr2-E376G (amino_acid_mutation, Not assayed or wild type, quantitative PCR) PMID:24475199; clr2delta (deletion, reporter gene assay) PMID:17289569; 10 more
- clr3 (class 2 histone deacetylase Clr3): clr3-L511stop (partial_amino_acid_deletion, Not assayed or wild type, reporter gene assay) PMID:38285941; clr3delta (deletion, reporter gene assay) PMID:17289569; clr3delta (deletion, transcript expression level) PMID:19111658; 10 more
- clr4 (histone lysine H3-K9 methyltransferase (Suv39) Clr4): clr4-680 (partial_amino_acid_deletion, reporter gene assay) PMID:8001791; clr4-R320H (amino_acid_mutation, Not assayed or wild type, reporter gene assay) PMID:8001791; clr4-R320H (amino_acid_mutation, Not assayed or wild type, reporter gene assay) PMID:11283354; 18 more
- csn1 (COP9/signalosome complex subunit Csn1): csn1delta (deletion, transcript expression level) PMID:25274039
- csn2 (COP9/signalosome complex subunit Csn2): csn2delta (deletion, transcript expression level) PMID:25274039
- cul4 (CLRC complex subunit, cullin 4): cul4-1 (fusion_or_chimera, Not assayed or wild type, reporter gene assay) PMID:31468675; cul4-1 (fusion_or_chimera, Not assayed or wild type, Chromatin immunoprecipitation experiment) PMID:18345014; cul4delta (deletion, transcript expression level) PMID:16157682
- dcr1 (dicer): dcr1delta (deletion, reporter gene assay) PMID:15218150; dcr1delta (deletion, reporter gene assay) PMID:15475954; dcr1delta (deletion, quantitative PCR) PMID:27538348; 1 more
- ddb1 (protein Ddb1): ddb1delta (deletion, cell growth assay) PMID:26518661; ddb1delta (deletion, transcript expression level) PMID:25274039; ddb1delta (deletion, reporter gene assay) PMID:21215368
- dhm1 (ankyrin repeat-containing protein): dhm1delta (deletion, cell growth assay) PMID:31278118
- dhm2 (protein dhm2): dhm2delta (deletion, cell growth assay) PMID:31278118
- dis3 (3'-5' exoribonuclease subunit Dis3): dis3-54 (amino_acid_mutation, Not assayed or wild type, reporter gene assay) PMID:17380189
- dpb3 (DNA polymerase epsilon Dpb3): dpb3delta (deletion, reporter gene assay) PMID:29109278
- epe1 (Jmjc domain-containing protein Epe1): epe1+ (wild_type, Overexpression, reporter gene assay) PMID:12773576; epe1+ (wild_type, Overexpression, cell growth assay) PMID:30573453
- fft3 (protein Fft3): fft3-C515F (amino_acid_mutation, Not assayed or wild type, reporter gene assay) PMID:38285941; fft3delta (deletion, reporter gene assay) PMID:41501458; fft3delta (deletion, cell growth assay) PMID:31278118
- gad8 (serine/threonine protein kinase (AGC family) Gad8): gad8delta (deletion, reporter gene assay) PMID:29632066; gad8delta (deletion, quantitative PCR) PMID:29632066
- grc3 (polynucleotide kinase Grc3): grc3-K344A (amino_acid_mutation, Overexpression, cell growth assay) PMID:21385875
- hht1 (histone H3 h3.1): hht1-K14A (amino_acid_mutation, Not assayed or wild type, reporter gene assay) PMID:31468675; hht1-K14A (amino_acid_mutation, Not assayed or wild type, quantitative PCR) PMID:31468675; hht1-K9A (amino_acid_mutation, Not assayed or wild type, reporter gene assay) PMID:31468675; 1 more
- hht2 (histone H3 h3.2): hht2-G13D (amino_acid_mutation, Not assayed or wild type, reporter gene assay) PMID:41501458
- hht3 (histone H3 h3.3): hht3-K9M (amino_acid_mutation, Not assayed or wild type, reporter gene assay) PMID:27648579
- hip1 (histone chaperone Hip1): hip1delta (deletion, cell growth assay) PMID:20976105; hip1delta (deletion, cell growth assay) PMID:31278118; hip1delta (deletion, cell growth assay) PMID:16428807
- hip3 (histone chaperone Hip3): hip3delta (deletion, cell growth assay) PMID:20976105; hip3delta (deletion, cell growth assay) PMID:16428807
- hip4 (histone H3.3-H4 chaperone, HIR complex subunit Hip4): hip4delta (deletion, cell growth assay) PMID:20976105
- hrp1 (CENP-A chaperone, CHD family Hrp1): hrp1delta (deletion, reporter gene assay) PMID:15908586
- hsp90 (Hsp90 chaperone): hsp90-G84C (amino_acid_mutation, Not assayed or wild type, reporter gene assay) PMID:32499408
- lem2 (LEM domain nuclear inner membrane protein Heh1/Lem2): lem2delta (deletion, transcript expression level) PMID:26744419; lem2delta (deletion, reporter gene assay) PMID:31883795
- lsd1 (histone demethylase SWIRM1): lsd1-deltaHMG (partial_amino_acid_deletion, Knockdown, reporter gene assay) PMID:32295063; lsd1-deltaHMG (partial_amino_acid_deletion, Knockdown, Chromatin immunoprecipitation experiment) PMID:32295063
- lsd2 (histone demethylase SWIRM2): lsd2-deltaC (partial_amino_acid_deletion, Knockdown, Chromatin immunoprecipitation experiment) PMID:32295063; lsd2-deltaC (partial_amino_acid_deletion, Knockdown, reporter gene assay) PMID:32295063
- man1 (LEM domain-containing protein Man1): man1delta (deletion, reporter gene assay) PMID:31883795
- mcl1 (DNA polymerase alpha accessory factor Mcl1): mcl1-2 (partial_amino_acid_deletion, Not assayed or wild type, reporter gene assay) PMID:38285941
- mcm2 (MCM DNA helicase complex subunit Mcm2): mcm2-1 (amino_acid_mutation, Not assayed or wild type, reporter gene assay) PMID:38285941; mcm2-2 (amino_acid_mutation, Not assayed or wild type, reporter gene assay) PMID:38285941
- meu6 (pleckstrin homology domain protein Meu6): meu6delta (deletion, cell growth assay) PMID:31278118
- mit1 (SHREC complex ATP-dependent chromatin remodeller Mit1): mit1-K587A (amino_acid_mutation, Not assayed or wild type, reporter gene assay) PMID:17289569; mit1-I11R (amino_acid_mutation, Not assayed or wild type, reporter gene assay) PMID:39945308; mit1delta (deletion, reporter gene assay) PMID:17289569; 3 more
- mrc1 (claspin): mrc1delta (deletion, cell growth assay) PMID:31278118; mrc1-R558stop (partial_amino_acid_deletion, Not assayed or wild type, reporter gene assay) PMID:38285941
- msc1 (Swr1 complex histone demethylase subunit Msc1): msc1delta (deletion, reporter gene assay) PMID:19164572
- mto1 (gamma tubulin complex linker Mto1): mto1delta (deletion, transcript expression level) PMID:21215368
- nse5 (Smc5-6 complex non-SMC subunit Nse5): nse5delta (deletion, transcript expression level) PMID:21215368
- nup124 (nucleoporin Nup124): nup124delta (deletion, reporter gene assay) PMID:31883795
- nup40 (nucleoporin Nup40): nup40delta (deletion, reporter gene assay) PMID:31883795
- nup60 (nucleoporin Nup60): nup60delta (deletion, reporter gene assay) PMID:31883795
- nup61 (nucleoporin Nup61): nup61delta (deletion, reporter gene assay) PMID:31883795
- pcf1 (histone H3-H4 chaperone, CAF assembly factor (CAF-1) complex subunit A Pcf1): pcf1delta (deletion, cell growth assay) PMID:18761674
- pcf2 (CAF assembly factor complex subunit B Pcf2): pcf2delta (deletion, cell growth assay) PMID:18761674
- pcf3 (CAF assembly factor complex subunit B Pcf3): pcf3delta (deletion, cell growth assay) PMID:18761674
- pcr1 (DNA-binding transcription factor Pcr1): pcr1delta (deletion, reporter gene assay) PMID:15292231
- pds5 (sister chromatid cohesion factor Pds5): pds5delta (deletion, cell growth assay) PMID:31278118; pds5delta (deletion, Chromatin immunoprecipitation experiment) PMID:31278118; pds5delta (deletion, quantitative PCR) PMID:31278118
- pli1 (SUMO E3 ligase Pli1): pli1delta (deletion, transcript expression level) PMID:21215368
- pob3 (histone H2A-H2B chaperone, FACT complex subunit Pob3): pob3delta (deletion, reporter gene assay) PMID:17614284; pob3delta (deletion, reporter gene assay) PMID:31883795; pob3delta (deletion, transcript expression level) PMID:31883795; 2 more
- pof3 (F-box protein Pof3): pof3delta (deletion, cell growth assay) PMID:31278118
- pol1 (DNA-directed DNA polymerase alpha catalytic subunit POL1): swi7-1 (amino_acid_mutation, Not assayed or wild type, reporter gene assay) PMID:11387218; swi7-H4 (unknown, Not assayed or wild type, reporter gene assay) PMID:11581276; pol1-ts11 (amino_acid_mutation, Not assayed or wild type, reporter gene assay) PMID:11581276; 1 more
- pst1 (Clr6 I prime and Rpd3L histone deacetylase complex subunit Pst1): pst1-1 (partial_amino_acid_deletion, Not assayed or wild type, cell growth assay) PMID:12526748
- raf1 (CLRC ubiquitin ligase complex WD repeat subunit Raf1/Dos1): raf1delta (deletion, reporter gene assay) PMID:38048463; raf1delta (deletion, transcript expression level) PMID:16157682; raf1delta (deletion, transcript expression level) PMID:20211136; 3 more
- raf2 (CLRC ubiquitin ligase complex subunit Raf2): raf2delta (deletion, transcript expression level) PMID:20211136; raf2delta (deletion, cell growth assay) PMID:31278118
- rdp1 (RNA-directed RNA polymerase (RDRC) Rdp1): rdp1delta (deletion, reporter gene assay) PMID:15218150; rdp1delta (deletion, transcript expression level) PMID:15475954
- rhp6 (ubiquitin-conjugating enzyme E2 2): sng1- (nucleotide_mutation, Not assayed or wild type, Other) PMID:9710635
- rik1 (CLRC ubiquitin ligase complex WD repeat protein Rik1): rik1-304 (unknown, Not assayed or wild type, cell growth assay) PMID:8138176; rik1delta (deletion, cell growth assay) PMID:23050226; rik1delta (deletion, transcript expression level) PMID:20211136; 2 more
- rix1 (ribosome biogenesis protein Rix1): rix1-E414K (amino_acid_mutation, Not assayed or wild type, reporter gene assay) PMID:31883795; rix1-E414K (amino_acid_mutation, Not assayed or wild type, transcript expression level) PMID:31883795
- rpl2102 (60S ribosomal protein eL21): rpl2102delta (deletion, cell growth assay) PMID:31278118
- rpl39 (60S ribosomal protein eL39 RPL39): rpl39delta (deletion, cell growth assay) PMID:31278118
- rpl502 (60S ribosomal protein L5): rpl502delta (deletion, cell growth assay) PMID:31278118
- rpn10 (proteasome regulatory particle base subunit RPN10): rpn10delta (deletion, cell growth assay) PMID:31278118
- set1 (histone H3-K4 methyltransferase Set1): set1delta (deletion, quantitative PCR) PMID:38181050
- set3 (putative histone H3 lysine methyltransferase Set3): set3delta (deletion, quantitative PCR) PMID:27538348
- shd1 (Sla1 family protein Shd1): shd1delta (deletion, reporter gene assay) PMID:31883795
- sin1 (MAP kinase-interacting protein Sin1): sin1delta (deletion, reporter gene assay) PMID:29632066
- sir2 (histone deacetylase, Sirtuin family, NAD-dependent Sir2): sir2delta (deletion, reporter gene assay) PMID:17446861
- slm9 (histone H3.3-H4 chaperone, HIR complex WD repeat subunit Hip2): slm9delta (deletion, cell growth assay) PMID:20976105; slm9delta (deletion, cell growth assay) PMID:31278118; slm9delta (deletion, cell growth assay) PMID:16428807
- slx8 (SUMO-targeted ubiquitin-protein ligase E3 Slx8): slx8delta (deletion, transcript expression level) PMID:39786922
- snf59 (SWI/SNF complex subunit Snf59): snf59-CDx2 (fusion_or_chimera, Not assayed or wild type, reporter gene assay) PMID:39096900
- spc34 (DASH complex subunit Spc34): spc34delta (deletion, transcript expression level) PMID:21215368
- spt16 (histone H2A-H2B chaperone, FACT complex subunit Spt16): spt16-1 (unknown, Not assayed or wild type, reporter gene assay) PMID:31883795
- spt6 (transcription elongation factor Spt6): spt6-1 (partial_amino_acid_deletion, Not assayed or wild type, cell growth assay) PMID:21844224
- ste20 (target of rapamycin complex 2 subunit ste20): ste20delta (deletion, reporter gene assay) PMID:29632066
- sty1 (mitogen-activated protein kinase Sty1): sty1delta (deletion, reporter gene assay) PMID:15292231; sty1-Y173F (amino_acid_mutation, Not assayed or wild type, reporter gene assay) PMID:15292231
- swi1 (replication fork protection complex subunit Swi1): swi1delta (deletion, transcript expression level) PMID:21215368; swi1-S28 (unknown, Not assayed or wild type, reporter gene assay) PMID:11387218
- swi3 (replication fork protection complex subunit Swi3): swi3-146 (unknown, Not assayed or wild type, reporter gene assay) PMID:11387218
- swi6 (heterochromatin (HP1) family chromodomain protein Swi6): swi6-S115 (unknown, Not assayed or wild type, cell growth assay) PMID:8138176; swi6-115 (amino_acid_mutation, Not assayed or wild type, Other) PMID:9710635; swi6-115 (amino_acid_mutation, Not assayed or wild type, cell growth assay) PMID:1620099; 8 more
- tas3 (RITS complex subunit 3): tas3delta (deletion, reporter gene assay) PMID:15475954
- tor1 (TORC2 serine/threonine protein kinase Tor1): tor1delta (deletion, reporter gene assay) PMID:29632066; tor1delta (deletion, quantitative PCR) PMID:29632066; tor1delta (deletion, cell growth assay) PMID:19546237; 1 more
- ubc4 (ubiquitin-conjugating enzyme Ubc4): ubc4-G48D (amino_acid_mutation, Not assayed or wild type, reporter gene assay) PMID:41501458
- wis1 (mitogen-activated protein kinase kinase Wis1): wis1delta (deletion, reporter gene assay) PMID:15292231; wis1-DD (amino_acid_mutation, Overexpression, reporter gene assay) PMID:38289024
- yap18 (ENTH/VHS domain protein): yap18delta (deletion, cell growth assay) PMID:31278118
